Organism: Homo sapiens
Source: Harmonizome dataset DisGeNET Gene-Disease Associations
Set type: disease
Association: gene-disease associations curated from genetic association studies
Measurement: genetic association by data aggregation from genome-wide association and other genetic association studies

Genes (18):
- CAPG (capping actin protein, gelsolin like)
- CCN2 (cellular communication network factor 2)
- CD46 (CD46 molecule)
- FGF2 (fibroblast growth factor 2)
- FMOD (fibromodulin)
- IL1A (interleukin 1 alpha)
- IL1B (interleukin 1 beta)
- IL4 (interleukin 4)
- LRP5 (LDL receptor related protein 5)
- MMP1 (matrix metallopeptidase 1)
- NLRP3 (NLR family pyrin domain containing 3)
- NOD2 (nucleotide binding oligomerization domain containing 2)
- PIP (prolactin induced protein)
- POSTN (periostin)
- PRB1 (proline rich protein BstNI subfamily 1)
- SIRT1 (sirtuin 1)
- TP53 (tumor protein p53)
- VEGFA (vascular endothelial growth factor A)

Gene set: Tendinitis
Link: https://www.disgenet.org/browser/0/1/0/C0039503
